hemolytic anemia
Homo sapiens, Harmonizome dataset DISEASES Experimental Gene-Disease Association Evidence Scores

A type of anemia caused by premature destruction of red blood cells (hemolysis). (Human Phenotype Ontology, HP_0001878)

Set type: disease
Association: gene-disease associations by integrating evidence from experimental studies
Measurement: genetic association by data aggregation from genome-wide association and other genetic association studies

Genes (74):
ITPA, CFAP251, NPRL3, HBG2, OR51B5, ARHGEF3, OR52A1, MMP26, OR51I1, HFE, TAOK1, JMJD1C, HBM, TMCC2, OR51V1, UBQLNL, CCND3, MYB, BET1L, OR51F1, OR52E2, DNM3, OR52B4, OR51D1, TRIM5,
OR52H1, OR52I2, OR52A4P, PTPN11, HBS1L, EHD3, OR51L1, OR52J3, SIRPA, BCL11A, DOK6, HBG1, HBD, RTCB, TFR2, CSNK2A1, TMPRSS6, HBE1, OR51E2, OR56A4, BRAP, GSDMA, RRM1, HBB, STIM1,
TPM1, PCIF1, NAP1L4, CSMD1, RNF145, MACROD2, INSC, HBZ, ROR1, NFE2, SYT9, B3GAT2, MCC, MTARC1, PHEX, PRDM5, ATP6V0A4, MAD2L1, FIG4, KLHL29, YTHDC2, SEMA5A, IL17RD, SORCS2
